regulation of translational initiation
Aspergillus nidulans FGSC A4, Gene Ontology annotations

Any process that modulates the frequency, rate or extent of translational initiation.

Identifier: GO:0006446
Parent terms: is a regulation of translation
Regulates: regulates translational initiation
Child terms with annotated genes: regulation of translational initiation in response to stress (2); negative regulation of translational initiation (5); positive regulation of translational initiation (3); regulation of cytoplasmic translational initiation (2)
Aspect: biological process
Evidence codes: IBA biological aspect of ancestor; IEA electronic annotation

Genes annotated directly (2):
- hcr1: involved in, IBA
- ANIA_08173 (IMPACT family protein): involved in, IBA

Genes annotated directly: involved in, IEA (7):
cpcC, AN3055, ANIA_06864, ANIA_00167, ANIA_06067, ANIA_01344, ANIA_10459

Further genes annotated to more specific terms (6):
- ded1
- ANIA_07321 (protein hriA)
- ANIA_10734 (putative translational activator)
- ANIA_01521 (DNA-directed RNA polymerase II subunit RPB7)
- ANIA_04315 (putative AAA family ATPase GCN20)
- ANIA_06228 (uncharacterized protein)
